Organism: Homo sapiens
Source: miEAA, GO Annotations indirect mature

microRNAs (11):
- hsa-miR-1247-5p
- hsa-miR-3157-3p
- hsa-miR-4290
- hsa-miR-4421
- hsa-miR-4436b-5p
- hsa-miR-483-3p
- hsa-miR-5699-3p
- hsa-miR-6748-3p
- hsa-miR-6777-3p
- hsa-miR-874-3p
- hsa-miR-92a-3p

microRNA set: hemoglobin binding (GO:0030492)
